Gene list: acute interstitial pneumonia
Species: Homo sapiens
Database: Harmonizome dataset DISEASES Text-mining Gene-Disease Association Evidence Scores
Description: A idiopathic interstitial pneumonia which develops suddenly and is severe. Initially, the lung shows edema, hyaline membranes, and interstitial acute inflammation. Later,it develops loose organizing fibrosis, mostly within alveolar septa and type II pneumocyte hyperplasia. Fever, cough, and difficulty breathing develop over 1 to 2 weeks, typically progressing to acute respiratory failure. (Human Disease Ontology, DOID_2800)
Set type: disease
Association: gene-disease associations from automated text-mining of biomedical literature
Measurement: association by text-mining

Genes (24):
SFTPD, S100A8, ZNF77, UBA52, MUC1, KRT19, EGFR, S100A6, GNPDA1, CCL11, CD4, SERPINH1, CCL17, CD68, S100A9, KRT8, LEMD3, ERBB3, PIK3C2A, CSN1S1, IL1B, KRT7, IL2RA, IL6
